Set: TCF21 human tf ARCHS4 coexpression
Species: Homo sapiens
Database: Enrichr library ARCHS4 TFs Coexp
Set type: genes whose expression correlates most with the named gene across public RNA-seq samples
Resource: http://amp.pharm.mssm.edu/archs4

Genes (299):
A2M, ABCA8, ABL1, AC009299.4, AC009336.19, AC079248.1, AC079753.4, ACVRL1, ADAM33, ADAMTS1, ADAMTS15, ADAMTS2, ADAMTS8, ADGRA2, ADGRD1, ADGRF2P, ADGRF5, ADH1B, AEBP1, AGER, AGO2, AGTR2, ANGPTL2, ANTXR1, AOC1,
AQP1, AQP2, ARHGEF17, ARL10, ATP8B2, BCAM, BDKRB2, BGN, BTBD19, C1QTNF1, C1R, C1S, C9orf152, CAPN5, CAVIN1, CCBE1, CCDC68, CCDC80, CCKAR, CCL11, CCN4, CD248, CD81, CDC42EP5, CDH11,
CDH16, CEMIP, CHRM2, CLCNKB, CLEC18C, CLIC5, CLMP, CNOT12, COL14A1, COL16A1, COL3A1, COL4A4, COL6A1, COL6A2, COL6A3, CPZ, CREB3L1, CSMD1, CTDSP2, CUBN, CYBRD1, CYGB, CYS1, DAB2, DCHS1,
DCN, DDR2, DKK3, DLC1, DSEL, EDNRA, EFEMP2, EHD2, EMILIN1, EMP2, EPAS1, EPB41L2, EVC, EXT1, FAM169BP, FAT4, FBLN1, FBLN2, FBLN5, FBN1, FGF5, FLRT2, FMO2, FMOD, FOXF1,
FOXL1, FREM1, FSTL1, FZD1, GALNT5, GAS6, GDF10, GLIS2, GNA11, GREM1, GRK5, H6PD, HEG1, HGF, HGSNAT, HLA-V, HOXB13, HOXB3, HOXD8, HSD11B2, HSPB6, HTRA3, IGFBP4, IGFBP5, IGSF9,
IL1R1, IL6ST, IRAG1, IRS1, ISLR, JCAD, KANK2, KCNJ1, KDELR1, KIRREL1, LAMA2, LAMA4, LAMB1, LAMB2, LAMC1, LOXL1, LPAR1, LRP1, LRP2, LRRC17, LRRC32, LRRN4CL, LTBP1, LTBP2, LTBP3,
LTBP4, MATN2, MC2R, MECOM, MFAP4, MMP2, MRC2, MRGPRF, MROH7, MST1L, MUC2, MUC3A, MVP, MXD4, MXRA8, MYL9, MYLK, MYLK3, MYO1C, MYO1D, NAPSA, NBL1, NDP, NDST1, NEUROG2,
NFATC4, NFIX, NID1, NID2, NPHS1, NPHS2, NUMBL, NUPR1, OLFML1, OSR1, OSR2, P3H3, P4HA2, PALM2AKAP2, PAMR1, PARVA, PAX2, PCDH18, PCDHGA12, PCDHGA4, PCDHGB5, PCOLCE, PCSK5, PDE10A, PDE5A,
PDGFRA, PDGFRB, PEAK1, PGM5, PGPEP1, PHLDB1, PIPSL, PKDCC, PKHD1, PLA2G4F, PLA2R1, PLAC9, PLPP3, PLXNB2, PODN, POU2AF1, PPIAL4G, PRELP, PRSS12, PTGIS, PTK7, PTPN21, PTPRM, PXDN, RASL12,
RBM47, RBMS2, RBMS3, RECK, REXO1L1P, RP11-434D2.9, RP11-47I22.4, RP11-536C10.3, RP11-814E24.1, RPS6KA2, RRBP1, SCARA3, SCARF2, SELENON, SEPTIN7P2, SERPING1, SERPINH1, SFRP1, SFTPA1, SFTPA2, SFTPC, SH3D19, SH3PXD2A, SHISA9, SHROOM4,
SLC12A1, SLC34A1, SLC4A5, SLC4A9, SLC5A12, SLIT3, SNAI2, SNED1, SNX18, SNX33, SOD3, SORBS3, SSC5D, SULT1B1, SVEP1, SYDE1, TARM1, TBC1D2B, TBX2, TBX3, TBX5, TGFBR2, TGFBR3, THSD4, TIMP2,
TMEM119, TMEM72, TMTC1, TNS1, TNS2, TNS3, TNXB, TPM4, TRAM2, TRHDE, TRIOBP, TRPA1, TSPAN9, TWIST2, TWSG1, UGT3A1, VASN, VEGFD, WNT2, YAP1, ZC3H7B, ZCCHC24, ZNF469, ZNF585B
